# PLEK

Organism: Homo sapiens
Source: miEAA, NPInter mature

microRNAs (4):
- hsa-miR-224-3p
- hsa-miR-181a-2-3p
- hsa-miR-197-3p
- hsa-miR-136-3p
